Disease: Refractory celiac disease
Species: Homo sapiens
Database: DisGeNET, all sources
UMLS: C4749333
Class: Disease or Syndrome

Score below 0.1, mostly text-mined (13):
IL15 TRBV20OR9-2 AMELX TNFRSF8 HLA-DQB1 IL2 IL2RB IL6 SMAD7 MYO9B SOAT1 TRG CDR3
